GO term: adenosine catabolic process
Species: Gallus gallus
Database: Gene Ontology annotations
Description: The chemical reactions and pathways resulting in the breakdown of adenosine, adenine riboside, a ribonucleoside found widely distributed in cells of every type as the free nucleoside and in combination in nucleic acids and various nucleoside coenzymes.
Identifier: GO:0006154
Synonyms: adenosine breakdown; adenosine catabolism; adenosine degradation
Parent terms: is a adenosine metabolic process; is a purine ribonucleoside catabolic process
Aspect: biological process
Evidence codes: IBA biological aspect of ancestor; IEA electronic annotation; ISS sequence or structural similarity

Genes annotated directly (3):
- CECR1 (cat eye syndrome chromosome region, candidate 1): involved in, IEA; IBA
- ADAL (adenosine deaminase like): involved in, IBA
- ADA (adenosine deaminase): involved in, IBA; IEA; ISS
